# regulation of myosin II filament organization

Organism: Drosophila melanogaster
Source: Gene Ontology annotations
Aspect: biological process
Evidence codes: IMP mutant phenotype

Any process that modulates the frequency, rate or extent of the assembly, arrangement of constituent parts, or disassembly of a bipolar filament composed of myosin II molecules.

Genes annotated directly (7):
- cta (concertina): involved in, IMP PMID:26780298
- fog (folded gastrulation): involved in, IMP PMID:26780298
- Gbeta13F (G protein beta subunit 13F): involved in, IMP PMID:26780298
- Ggamma1 (G protein gamma subunit 1): involved in, IMP PMID:26780298
- mthl1 (methuselah-like 1): involved in, IMP PMID:26780298
- RhoGEF2 (Rho guanine nucleotide exchange factor 2): involved in, IMP PMID:26780298
- smog (smog): involved in, IMP PMID:26780298

Further genes annotated to more specific terms (1):
- Mhc (Myosin heavy chain)

Identifier: GO:0043519
Synonyms: regulation of myosin II filament organisation
Parent terms: is a regulation of actin cytoskeleton organization; is a regulation of supramolecular fiber organization
Regulates: regulates myosin II filament organization
Child terms with annotated genes: regulation of myosin II filament assembly (1)
